Organism: Homo sapiens
Source: miEAA, miRPathDB Reactome mature

microRNAs (1):
- hsa-miR-335-5p

microRNA set: Creation of C4 and C2 activators
